PMC2944409__F7
Homo sapiens, Harmonizome dataset PFOCR Pathway Figure Associations 2023

Gene interaction sub-network of shortest connections to common targets for the 36 candidate regulatory genes obtained by global literature analysis (Pathway Studio 7.0, Ariadne Genomics Inc., Rockville MD) (Pathway Figure Optical Character Recognition, )

Study: PMC2944409
Link: https://pfocr.wikipathways.org/figures/PMC2944409__F7.html
Set type: pathway

Genes (26):
PRMT2, ICAM1, PRLR, VEGFA, MMP14, BCL2, ACTG2, CCND1, MMP2, TIMP1, PRP4K, TNF, EGFR, PTGS2, MMP9, CCL5, THY1, NEDD4, AGT, THOC2, CXCR4, FN1, GJA1, VCAM1, CDH1,
TIA1
